# t cell differentiation

Organism: Homo sapiens
Source: Harmonizome dataset GO Biological Process Annotations 2015
Set type: biological process

The process in which a precursor cell type acquires characteristics of a more mature T-cell. A T cell is a type of lymphocyte whose definin characteristic is the expression of a T cell receptor complex. (Gene Ontology, GO_0030217)

Genes (99):
MAFB BCL2 DNAJA3 TBX21 IL12B CD28 RHOH B2M CD4 SHH IL18R1 ANXA1 ZAP70 IRF1 LCK RSAD2 EGR1 EOMES PATZ1 ABL1 NKX2-3 CD3D JAG2 NCOR1 STAT5A
PTGER4 BLK ABL2 RC3H1 RUNX2 ZBTB1 BCL3 RORC STAT5B RELB BRAF PAX1 FZD8 RPL22 SP3 PREX1 CTNNB1 PKNOX1 TP53 TCF7 FOXP1 LIG4 GATA3 GLI3 RAG2
CDK6 KIT FUT7 PTPN2 BATF XRCC4 FADD CHD7 SEMA4A BLM RIPK3 TXK RPS6 RAG1 ZFP36L1 IL4 RORA ZFP36L2 IL7R BCL11B TGFB1 PPP3CB WNT1 ITK FZD7
LEF1 ADAM17 JMJD6 RC3H2 MPZL2 IL2 APC GIMAP1 SOX4 TNFSF8 ATP7A PRKDC PTPRC FZD5 SATB1 NHEJ1 NKAP TCF3 PTPN22 IFNG BCL11A IKZF1 CD8A PIK3CD

Link: http://amigo.geneontology.org/amigo/term/GO:0030217
